monodehydroascorbate reductase (NADH) activity
Arabidopsis thaliana, Gene Ontology annotations

Catalysis of the reaction: 2 monodehydro-L-ascorbate radical + NADH + H+ = 2 L-ascorbate + NAD+.

Identifier: GO:0016656
Synonyms: monodehydroascorbate reductase activity
Parent terms: is a oxidoreductase activity, acting on NAD(P)H, quinone or similar compound as acceptor
Aspect: molecular function
Evidence codes: EXP inferred from experiment; IBA biological aspect of ancestor; IDA direct assay; IEA electronic annotation; IMP mutant phenotype; ISS sequence or structural similarity

Genes annotated directly (5):
- ATMDAR2 (Pyridine nucleotide-disulfide oxidoreductase family protein): enables, IEA; IBA; ISS PMID:16146528
- MDAR1 (monodehydroascorbate reductase 1): enables, IDA PMID:16146528; IEA; IBA
- MDAR4 (monodehydroascorbate reductase 4): enables, IDA PMID:16146528; IMP PMID:17449810; IEA; IBA
- MDAR6 (monodehydroascorbate reductase 6): enables, EXP PMID:26339024; IEA
- MDHAR (monodehydroascorbate reductase): enables, IEA; IBA; ISS PMID:16146528
